serotonin catabolic process
Homo sapiens, Gene Ontology annotations

The chemical reactions and pathways resulting in the breakdown of serotonin (5-hydroxytryptamine), a monoamine neurotransmitter occurring in the peripheral and central nervous systems, also having hormonal properties.

Identifier: GO:0042429
Synonyms: serotonin breakdown; serotonin catabolism; serotonin degradation
Parent terms: is a phenol-containing compound catabolic process; is a serotonin metabolic process; is a indole-containing compound catabolic process; is a primary amino compound catabolic process
Aspect: biological process
Evidence codes: IDA direct assay

Genes annotated directly (2):
- MAOA (monoamine oxidase A): involved in, IDA PMID:20493079
- ALDH9A1 (aldehyde dehydrogenase 9 family member A1): involved in, IDA PMID:1799975
